Gene list: PMC6488738-mmc6.xlsx-PBX3-Target Gene PBX3
Species: Homo sapiens
Database: Enrichr library Rummagene transcription factors
Study: PMC6488738
Set type: gene sets mined from supplementary tables of open-access papers
Resource: https://rummagene.com/

Genes (23):
- CASP6 (caspase 6)
- ECEL1 (endothelin converting enzyme like 1)
- FHOD3 (formin homology 2 domain containing 3)
- FIBCD1 (fibrinogen C domain containing 1)
- HLF (HLF transcription factor, PAR bZIP family member)
- HRK (harakiri, BCL2 interacting protein)
- IGFBP5 (insulin like growth factor binding protein 5)
- ISL1 (ISL LIM homeobox 1)
- KLF5 (KLF transcription factor 5)
- LHX1 (LIM homeobox 1)
- NKD1 (NKD inhibitor of Wnt signaling pathway 1)
- NR4A1 (nuclear receptor subfamily 4 group A member 1)
- NR4A3 (nuclear receptor subfamily 4 group A member 3)
- PELI2 (pellino E3 ubiquitin protein ligase family member 2)
- PRDM12 (PR/SET domain 12)
- RCC2 (regulator of chromosome condensation 2)
- RORA (RAR related orphan receptor A)
- SIK1 (salt inducible kinase 1)
- SIX6 (SIX homeobox 6)
- SOCS2 (suppressor of cytokine signaling 2)
- SOX2 (SRY-box transcription factor 2)
- SPRED2 (sprouty related EVH1 domain containing 2)
- TCF12 (transcription factor 12)
